Organism: Saccharomyces cerevisiae
Source: YeastEnrichr library GO Molecular Function 2018
Set type: genes annotated to a Gene Ontology molecular function

Genes (9):
MED4 PGD1 RRN11 RRN6 RRN7 SPT15 SRB4 SRB5 SSN8

Gene list: core promoter sequence-specific DNA binding (GO:0001046)
